negative regulation of neuron migration
Bos taurus, Gene Ontology annotations

Any process that stops, prevents or reduces the frequency, rate or extent of neuron migration.

Identifier: GO:2001223
Synonyms: negative regulation of neuron chemotaxis; negative regulation of neuronal migration
Parent terms: is a negative regulation of cell migration; is a regulation of neuron migration
Regulates: negatively regulates neuron migration
Aspect: biological process
Evidence codes: IEA electronic annotation; ISS sequence or structural similarity

Genes annotated directly (2):
- ADGRG1 (adhesion G protein-coupled receptor G1): involved in, IEA
- COL3A1 (collagen type III alpha 1 chain): involved in, ISS
